Organism: Homo sapiens
Source: Enrichr library Orphanet Augmented 2021
Set type: genes associated with a disease
Resource: http://www.orphadata.org/

Genes (101):
- CENPH (centromere protein H)
- CENPW (centromere protein W)
- RAN (RAN, member RAS oncogene family)
- UTP6 (UTP6 small subunit processome component)
- PPM1G (protein phosphatase, Mg2+/Mn2+ dependent 1G)
- EFTUD2 (elongation factor Tu GTP binding domain containing 2)
- MRM3 (mitochondrial rRNA methyltransferase 3)
- EXOSC7 (exosome component 7)
- GINS2 (GINS complex subunit 2)
- MRPL11 (mitochondrial ribosomal protein L11)
- MRPS27 (mitochondrial ribosomal protein S27)
- OIP5 (Opa interacting protein 5)
- WDR43 (WD repeat domain 43)
- MRPS7 (mitochondrial ribosomal protein S7)
- CHCHD3 (coiled-coil-helix-coiled-coil-helix domain containing 3)
- GART (phosphoribosylglycinamide formyltransferase, phosphoribosylglycinamide synthetase, phosphoribosylaminoimidazole synthetase)
- RSL1D1 (ribosomal L1 domain containing 1)
- ILF2 (interleukin enhancer binding factor 2)
- STOML2 (stomatin like 2)
- IMMT (inner membrane mitochondrial protein)
- MRPS16 (mitochondrial ribosomal protein S16)
- PSMA4 (proteasome 20S subunit alpha 4)
- DAP3 (death associated protein 3)
- SSBP1 (single stranded DNA binding protein 1)
- NPM1 (nucleophosmin 1)
- EIF2B3 (eukaryotic translation initiation factor 2B subunit gamma)
- PRPF4 (pre-mRNA splicing tri-snRNP complex factor PRPF4)
- PRIM1 (DNA primase subunit 1)
- EXOSC9 (exosome component 9)
- PPIH (peptidylprolyl isomerase H)
- ADSL (adenylosuccinate lyase)
- EXOSC2 (exosome component 2)
- KARS1 (lysyl-tRNA synthetase 1)
- DRG1 (developmentally regulated GTP binding protein 1)
- NOP56 (NOP56 ribonucleoprotein)
- GPN3 (GPN-loop GTPase 3)
- MRPS15 (mitochondrial ribosomal protein S15)
- YARS2 (tyrosyl-tRNA synthetase 2)
- WDR12 (WD repeat domain 12)
- NUP37 (nucleoporin 37)
- NOL11 (nucleolar protein 11)
- CHAC2 (ChaC glutathione specific gamma-glutamylcyclotransferase 2)
- NPM3 (nucleophosmin/nucleoplasmin 3)
- TIMM8A (translocase of inner mitochondrial membrane 8A)
- SNRPD1 (small nuclear ribonucleoprotein D1 polypeptide)
- CCT8 (chaperonin containing TCP1 subunit 8)
- LYAR (Ly1 antibody reactive)
- DPH5 (diphthamide biosynthesis 5)
- SF3A3 (splicing factor 3a subunit 3)
- EIF3D (eukaryotic translation initiation factor 3 subunit D)
- ELP6 (elongator acetyltransferase complex subunit 6)
- POLR1E (RNA polymerase I subunit E)
- RPF2 (ribosome production factor 2 homolog)
- CDC123 (cell division cycle 123)
- TMA16 (translation machinery associated 16 homolog)
- NIFK (nucleolar protein interacting with the FHA domain of MKI67)
- NIP7 (nucleolar pre-rRNA processing protein NIP7)
- RPP30 (ribonuclease P/MRP subunit p30)
- CCT5 (chaperonin containing TCP1 subunit 5)
- NUP88 (nucleoporin 88)
- IMPDH2 (inosine monophosphate dehydrogenase 2)
- AIMP2 (aminoacyl tRNA synthetase complex interacting multifunctional protein 2)
- ZC3HC1 (zinc finger C3HC-type containing 1)
- C1QBP (complement C1q binding protein)
- SNRPG (small nuclear ribonucleoprotein polypeptide G)
- RCC1 (regulator of chromosome condensation 1)
- SNRPF (small nuclear ribonucleoprotein polypeptide F)
- TOMM5 (translocase of outer mitochondrial membrane 5)
- MRTO4 (MRT4 homolog, ribosome maturation factor)
- TOMM22 (translocase of outer mitochondrial membrane 22)
- SNRPD3 (small nuclear ribonucleoprotein D3 polypeptide)
- HAUS1 (HAUS augmin like complex subunit 1)
- XRCC6 (X-ray repair cross complementing 6)
- LSM5 (LSM5 homolog, U6 small nuclear RNA and mRNA degradation associated)
- RNASEH2A (ribonuclease H2 subunit A)
- GTPBP4 (GTP binding protein 4)
- TIPIN (TIMELESS interacting protein)
- EIF3I (eukaryotic translation initiation factor 3 subunit I)
- SNRNP40 (small nuclear ribonucleoprotein U5 subunit 40)
- SAMM50 (SAMM50 sorting and assembly machinery component)
- COPS3 (COP9 signalosome subunit 3)
- SAAL1 (serum amyloid A like 1)
- UTP11 (UTP11 small subunit processome component)
- TSR1 (TSR1 ribosome maturation factor)
- NOP16 (NOP16 nucleolar protein)
- MIX23 (mitochondrial matrix import factor 23)
- DKC1 (dyskerin pseudouridine synthase 1)
- SNRPC (small nuclear ribonucleoprotein polypeptide C)
- DTYMK (deoxythymidylate kinase)
- EIF3M (eukaryotic translation initiation factor 3 subunit M)
- LRR1 (leucine rich repeat protein 1)
- RFC2 (replication factor C subunit 2)
- SNRPD2 (small nuclear ribonucleoprotein D2 polypeptide)
- WDR77 (WD repeat domain 77)
- PNO1 (partner of NOB1 homolog)
- PA2G4 (proliferation-associated 2G4)
- BRIX1 (biogenesis of ribosomes BRX1)
- MRPL3 (mitochondrial ribosomal protein L3)
- RANBP1 (RAN binding protein 1)
- SNRPE (small nuclear ribonucleoprotein polypeptide E)
- SAE1 (SUMO1 activating enzyme subunit 1)

Gene list: Adenylosuccinate lyase deficiency ORPHA:46
